HSP90AB1
Homo sapiens, miEAA, NPInter mature

microRNAs (29):
hsa-miR-15b-5p, hsa-miR-501-3p, hsa-miR-184, hsa-miR-300, hsa-miR-2276-3p, hsa-miR-761, hsa-miR-140-3p, hsa-miR-214-3p, hsa-miR-93-3p, hsa-miR-370-3p, hsa-miR-514a-3p, hsa-miR-377-3p, hsa-miR-455-3p, hsa-miR-877-3p, hsa-miR-1284, hsa-miR-3148, hsa-miR-939-5p, hsa-miR-1909-3p, hsa-miR-615-3p, hsa-miR-194-3p, hsa-miR-485-3p, hsa-miR-3202, hsa-miR-4305, hsa-miR-711, hsa-miR-1226-3p,
hsa-miR-514b-3p, hsa-miR-125b-2-3p, hsa-miR-381-3p, hsa-miR-186-3p
